Organism: Homo sapiens
Source: Harmonizome dataset TISSUES Text-mining Tissue Protein Expression Evidence Scores
Set type: tissue
Association: protein-tissue associations from automated text-mining of biomedical literature
Measurement: association by text-mining

Genes (180):
MYLK, CALD1, TPM1, CALM3, CALM2, CALM1, VCL, MYL12A, DNAH8, MYLK3, ENTPD2, MYLK2, NT5C1B, TPM2, CSN1S1, TNNT2, NT5E, ACTG2, TAGLN, S100A11, HSD11B2, NEXN, ACTG1, MYL9, PPP1R12A,
MB, PPP6R1, PYGB, PYGL, PYGM, SRI, NTS, PPM1M, ENTPD1, SYNM, GGA1, NKX3-2, MYL6, FN1, TTN, RCN1, ACTB, GRP, S100A6, MYO1A, PLS1, MYH11, IFITM2, MLN, TEAD3,
ALPG, ALPL, ALPP, SAMD4A, ANXA6, MGAM, GSN, PPY, ALB, SELENOW, GOT1, ACTN1, CKM, DNM2, SLC45A2, GAST, TPM3, ACTN2, ARPC5, APOBEC2, PDP1, NT5C1A, GOT2, CKB, SIK3,
CSNK2B, SST, TNC, MYL2, TNNT1, SYNPO2, ARPC2, PRP4K, FLNA, ANK1, TLK1, SFPQ, CDH4, CKMT1A, SYCN, SVIL, JAG2, ARHGEF6, STK4, TRA2B, ZYX, CKMT2, RHOBTB2, MAP4K5, HRH2,
PRKD3, PLK4, ATP11A, POLR1D, MS4A3, SDF4, LMBR1, CKMT1B, KDM5A, TGM6, IGFBP2, LMAN1, RBM4, GKN1, NID1, KLF7, HACD3, LEO1, DES, FXYD5, MYL11, GOT1L1, CDH13, TGM3, ALAD,
SERPINA4, TAGLN2, GCG, NEBL, SLC3A2, ITGB1, ACTN4, CDK1, RXYLT1, MARK2, MYH9, SRSF3, PPP1R1A, TUBB, PRKCZ, SRF, SZRD1, GHSR, ANXA1, DMD, POTEI, ST6GALNAC1, ACT, DAXX, FKBP10,
LRG1, POTEF, DYRK1A, RPL5, DSTN, RAB10, GHRL, MYH10, PLN, MYBPC1, ATAD3A, ITPA, MYH2, HTR1F, MYOM2, FLNB, HLA-DQB1, SMTN, AK1, SRRM1, PXN, RBMS1, MYO5A, FLNC, RAP2B,
RAB1B, SAR1A, ARF3, CDIPT, CAPN2

Set: gizzard
1: The muscular enlargement of the alimentary canal of birds that has usually thick muscular walls and a tough horny lining for grinding the food and when the crop is present follows it and the proventriculus. 2: A thickened part of the alimentary canal in some animals (as an insect or an earthworm) that is similar in function to the crop of a bird. (BRENDA Tissue and Enzyme Source Ontology, BTO_0000520)
